Organism: Homo sapiens
Source: Human Phenotype Ontology gene annotations

Genes with this phenotype in their diseases (5):
- GDAP1 (ganglioside induced differentiation associated protein 1): Charcot-Marie-Tooth disease axonal type 2K (OMIM:607831)
- GNB4 (G protein subunit beta 4): Charcot-Marie-Tooth disease dominant intermediate F (OMIM:615185)
- HK1 (hexokinase 1): Charcot-Marie-Tooth disease type 4G (OMIM:605285)
- JPH1 (junctophilin 1): Charcot-Marie-Tooth disease axonal type 2K (OMIM:607831)
- YARS1 (tyrosyl-tRNA synthetase 1): Charcot-Marie-Tooth disease dominant intermediate C (OMIM:608323)

Further genes annotated to more specific terms (2):
- NEFL (neurofilament light chain)
- LMNA (lamin A/C)

Phenotype: Axonal regeneration
The presence of axonal regeneration following a previous axonal lesion.
Identifier: HP:0003450
Synonyms: Regenerative activity on nerve biopsy
Parent terms: is a Peripheral axonal degeneration
Child terms with annotated genes: Clusters of axonal regeneration (3)
